Organism: Homo sapiens
Source: Rat Genome Database disease ontology annotations
Evidence codes: IAGP association of genotype and phenotype; IDA direct assay

Genes annotated directly (2):
- NLRP3 (NLR family pyrin domain containing 3): IAGP from ClinVar; IAGP from OMIM; IAGP from ClinVar PMID:11687797; 8 more
- IL1RN (interleukin 1 receptor antagonist): IDA PMID:22146561

Disease: Muckle-Wells syndrome
A syndrome characterized by episodic skin rash, arthralgias, and fever associated with late-onset sensorineural deafness and renal amyloidosis that has material basis in heterozygous mutation in the NLRP3 gene on chromosome 1q44.
Identifier: DOID:0050854
Synonyms: CAPS2; cryopyrin-associated periodic syndrome 2; FAMILIAL AMYLOID NEPHROPATHY WITH URTICARIA AND DEAFNESS; MWS; neutrophilic urticaria; UDA syndrome
Parent terms: is a autosomal dominant disease; is a urticaria; is a Cryopyrin-Associated Periodic Syndromes; is a Deafness; is a amyloidosis
